# Syndactyly

Organism: Homo sapiens
Source: Harmonizome dataset DisGeNET Gene-Disease Associations
Set type: disease
Association: gene-disease associations curated from genetic association studies
Measurement: genetic association by data aggregation from genome-wide association and other genetic association studies

A synostosis that results_in the fusion of two or more digits. (Human Disease Ontology, DOID_11193)

Genes (298):
MYH3, EPS15L1, ROGDI, KIAA0753, NPHP1, HOXD8, BBS7, IFT81, CILK1, GLI3, RASSF8, TWIST1, TP63, EZH2, FANCG, IFT27, ESCO2, UVRAG, MMUT, ROR2, HOXA11, TTC8, MKKS, ARL6, ERCC4,
HEPHL1, WDR35, TXNDC15, EOGT, AKIRIN2, RFWD3, EFNB1, PDE6D, RBM10, MYCN, BBS5, SMO, CCN6, EP300, DLL3, ARL6IP6, VSX1, FZD4, GPC3, SUZ12, PRKN, NEK1, MAD2L2, CCBE1, FZD2,
MEF2C, ARHGAP31, HOXA13, BBS2, TRIM32, DYNC2I1, KCNJ8, FANCM, IFT172, NOTCH1, PORCN, CRIPT, APC, EVC, VPS13B, WDR19, TBX5, FLNB, TMEM216, MAPK1, ALX4, DLL4, IKBKG, GJB6, REV3L,
SPECC1L, GRIP1, UBE2T, ZDHHC24, CRKL, GJA1, NSD1, SOST, TCTN3, MKS1, SLX4, SDCCAG8, WNT10B, BCR, HDAC4, UBE3A, IQSEC2, SMC3, HOXD9, BCOR, IHH, TTC21B, NAA10, RB1, DHCR7,
ANKRD11, CHRNG, CCNQ, WNT5A, PHF21A, ADAMTS3, TBX22, ERF, NECTIN1, FANCE, KCNJ2, BBS4, BHLHA9, IGF2, TWIST2, FANCB, VAC14, WNT7A, SMOC1, FANCF, CEP120, SALL1, PHIP, PHGDH, MUL1,
FGFR2, RAB23, BLM, DOCK6, PIEZO2, IFT80, PTDSS1, EED, DYNC2H1, DCHS1, CFAP418, GPC4, SMC1A, DVL3, RIPK4, FBN2, CACNA1C, JAG2, SALL4, FLII, LRP4, RPL10, LIG4, CRMP1, ZNF385B,
CD96, AKT1, AUTS2, FAT4, BBIP1, FIG4, COL7A1, LFNG, FANCA, HOXD12, FGD1, FREM2, ATP6V1B2, BBS9, FLNA, NECTIN4, AKTIP, DLX5, RAD51, TFAP2A, FGFR1, OFD1, NXN, OTUD6B, SHH,
BBS12, BMPR1B, FAM149B1, CHD7, CIBAR1, BRCA2, FRAS1, FBLN1, ASXL1, DSP, IFT43, DYRK1A, CACNA1G, ZSWIM6, CEP290, PALB2, KMT2A, TFAP2B, IFT52, ABCC9, RBPJ, BRCA1, DYNC2LI1, YY1AP1, HPD,
CUL4B, RAI1, CD6, FGFR3, SETD5, SLC25A24, WDPCP, NSUN2, FANCD2, RBM8A, KIF7, MID1, SIN3A, NEK9, PIK3CA, B3GLCT, CDH3, MESP2, RAD21, DLX6, IFT70B, BMS1, ZNF804A, BBS1, PTEN,
KIF1B, DHODH, NIPBL, ABL1, HOXD13, FANCL, MECOM, CCDC22, PNPLA6, BTRC, DVL1, HDAC8, LMBR1, EVX2, SC5D, RAD51C, LMNA, BMP2, CKAP2L, TICRR, ACSL3, MED12, FANCC, GDF5, PLXND1,
TBX15, CBLL2, ABHD5, AGO2, PRKD1, RPE65, CREBBP, CTNND1, MSX2, FERMT1, CDH1, FLI1, DEAF1, TULP1, DACT1, MEGF8, HES7, BMP4, MAN1B1, CKAP4, BBS10, SF3B4, KIFBP, NOG, LZTFL1,
FBN1, WASHC5, MSX1, TCF12, CHSY1, XRCC2, DYNC2I2, CPLANE1, TBR1, BRIP1, CTNND2, SEMA5A, CCDC28B, FANCI, IRF6, RIPPLY2, CDAN1, IFT140, NEDD4L, IFT122, HOXD10, SEM1, TMEM256

Link: https://www.disgenet.org/browser/0/1/0/C1836206
